microRNA set: GO0005681 spliceosomal complex
Species: Rattus norvegicus
Database: miEAA, miRWalk GO mature

microRNAs (2):
rno-miR-183-5p, rno-miR-450a-5p
